Epithelial cell, Brain, Glioma
Homo sapiens, CellMarker 2.0

Cell Ontology: CL:0000066
Papers: BET degrader inhibits tumor progression and stem-like cell growth via Wnt/β-catenin signaling repression in glioma cells. Cell death & disease 2020 (PMID 33093476)
Tissue: Brain
Condition: Glioma

Marker genes (5):
- CD44 (CD44 molecule (IN blood group)): experiment (PMID 33093476)
- E-cadherin: experiment (PMID 33093476)
- N-cadherin: experiment (PMID 33093476)
- SNAI2 (snail family transcriptional repressor 2): experiment (PMID 33093476)
- Vimentin: experiment (PMID 33093476)
